Disease: autosomal dominant nonsyndromic hearing loss 2B
Species: Homo sapiens
Database: GenCC gene-disease validity submissions
Identifier: MONDO:0012976

Genes (1):
- GJB3 (gap junction protein beta 3): limited (unknown, Labcorp Genetics (formerly Invitae)) PMID:9843210 PMID:10587579
